Organism: Homo sapiens
Source: miEAA, KEGG mature (part 1 of 2)

microRNAs (2105):
hsa-miR-454-3p, hsa-miR-296-5p, hsa-miR-6134, hsa-miR-1284, hsa-miR-503-5p, hsa-miR-4701-5p, hsa-miR-4518, hsa-miR-363-5p, hsa-miR-892b, hsa-miR-6512-5p, hsa-miR-504-5p, hsa-miR-5191, hsa-miR-1234-3p, hsa-miR-6721-5p, hsa-miR-8089, hsa-miR-4762-3p, hsa-miR-1265, hsa-miR-376a-3p, hsa-miR-3686, hsa-miR-887-3p, hsa-miR-6731-5p, hsa-miR-505-5p, hsa-miR-372-3p, hsa-miR-1233-5p, hsa-miR-6728-5p,
hsa-miR-4710, hsa-miR-1287-5p, hsa-miR-3616-5p, hsa-miR-642b-5p, hsa-miR-340-3p, hsa-miR-300, hsa-miR-520b-3p, hsa-miR-15a-3p, hsa-miR-514a-5p, hsa-miR-4724-5p, hsa-miR-4778-3p, hsa-miR-5571-5p, hsa-miR-3147, hsa-miR-511-3p, hsa-miR-5692b, hsa-miR-6855-5p, hsa-miR-548bb-5p, hsa-miR-4484, hsa-miR-378b, hsa-miR-486-5p, hsa-miR-494-3p, hsa-miR-4700-3p, hsa-miR-128-1-5p, hsa-miR-1268a, hsa-miR-493-5p,
hsa-miR-1915-5p, hsa-miR-3529-3p, hsa-miR-574-5p, hsa-miR-3124-3p, hsa-miR-1976, hsa-miR-6744-5p, hsa-miR-122b-5p, hsa-miR-103a-3p, hsa-miR-1245a, hsa-miR-4261, hsa-miR-7107-5p, hsa-miR-4478, hsa-miR-4467, hsa-miR-371a-3p, hsa-miR-6825-5p, hsa-miR-484, hsa-miR-1178-3p, hsa-miR-6868-3p, hsa-miR-523-5p, hsa-miR-539-3p, hsa-miR-4712-5p, hsa-miR-601, hsa-miR-3976, hsa-miR-571, hsa-miR-6715a-3p,
hsa-miR-1908-5p, hsa-miR-7110-3p, hsa-miR-92a-1-5p, hsa-miR-4322, hsa-miR-4633-3p, hsa-miR-556-5p, hsa-miR-6719-3p, hsa-miR-4705, hsa-miR-3187-3p, hsa-miR-518a-5p, hsa-miR-1303, hsa-miR-548b-3p, hsa-miR-1266-3p, hsa-miR-6848-5p, hsa-miR-4649-5p, hsa-miR-4454, hsa-miR-873-5p, hsa-miR-890, hsa-miR-4448, hsa-miR-6735-5p, hsa-miR-935, hsa-miR-6821-5p, hsa-miR-708-5p, hsa-miR-548ap-3p, hsa-miR-548aq-5p,
hsa-miR-4255, hsa-miR-7151-5p, hsa-miR-7153-3p, hsa-miR-491-5p, hsa-miR-7515, hsa-miR-3913-3p, hsa-miR-548ae-5p, hsa-miR-6729-3p, hsa-miR-432-5p, hsa-miR-4301, hsa-miR-3117-3p, hsa-miR-1912-3p, hsa-miR-513a-5p, hsa-miR-3660, hsa-miR-4456, hsa-miR-6891-5p, hsa-miR-558, hsa-miR-4769-3p, hsa-miR-616-5p, hsa-miR-1908-3p, hsa-miR-4756-5p, hsa-miR-4642, hsa-miR-6768-3p, hsa-miR-18a-3p, hsa-miR-578,
hsa-miR-15b-3p, hsa-miR-3622b-3p, hsa-miR-297, hsa-miR-4760-3p, hsa-miR-4434, hsa-miR-224-3p, hsa-miR-466, hsa-miR-548w, hsa-miR-362-5p, hsa-miR-369-3p, hsa-miR-3679-5p, hsa-miR-548ae-3p, hsa-miR-299-5p, hsa-miR-548ah-3p, hsa-miR-628-5p, hsa-miR-3658, hsa-miR-204-5p, hsa-miR-3944-5p, hsa-miR-7112-5p, hsa-miR-4662a-3p, hsa-miR-5739, hsa-miR-3121-5p, hsa-miR-3689b-5p, hsa-miR-4308, hsa-miR-3620-3p,
hsa-miR-7160-3p, hsa-miR-4468, hsa-miR-6882-5p, hsa-miR-5590-5p, hsa-miR-6779-3p, hsa-miR-548c-3p, hsa-miR-6887-5p, hsa-miR-455-5p, hsa-miR-4798-3p, hsa-miR-3615, hsa-miR-5583-3p, hsa-miR-6748-3p, hsa-miR-4753-3p, hsa-miR-6081, hsa-miR-892c-5p, hsa-miR-920, hsa-miR-744-5p, hsa-miR-4487, hsa-miR-6781-3p, hsa-miR-4470, hsa-miR-216a-3p, hsa-miR-4717-3p, hsa-miR-302c-3p, hsa-miR-6768-5p, hsa-miR-6077,
hsa-miR-10a-3p, hsa-miR-7843-3p, hsa-miR-6769a-3p, hsa-miR-6853-5p, hsa-miR-4653-3p, hsa-miR-3201, hsa-miR-380-5p, hsa-miR-5699-3p, hsa-miR-2114-3p, hsa-miR-6718-5p, hsa-miR-4768-5p, hsa-miR-3171, hsa-miR-4797-3p, hsa-miR-22-3p, hsa-miR-199b-3p, hsa-miR-1294, hsa-miR-613, hsa-miR-7108-3p, hsa-miR-4524b-3p, hsa-miR-4433a-5p, hsa-miR-125b-5p, hsa-miR-125b-1-3p, hsa-miR-20a-3p, hsa-miR-1299, hsa-miR-8058,
hsa-miR-4729, hsa-miR-129-1-3p, hsa-miR-92a-3p, hsa-miR-335-5p, hsa-miR-1323, hsa-miR-208b-3p, hsa-miR-6795-5p, hsa-miR-4673, hsa-miR-4727-3p, hsa-let-7e-5p, hsa-miR-6499-5p, hsa-miR-4429, hsa-miR-4763-5p, hsa-miR-615-3p, hsa-miR-30c-5p, hsa-miR-381-3p, hsa-miR-4688, hsa-miR-6770-3p, hsa-miR-1273h-5p, hsa-miR-30e-5p, hsa-miR-513b-3p, hsa-miR-6734-5p, hsa-miR-432-3p, hsa-miR-6865-5p, hsa-miR-323a-5p,
hsa-miR-5683, hsa-miR-128-3p, hsa-miR-6879-3p, hsa-let-7g-5p, hsa-miR-519a-5p, hsa-miR-19a-3p, hsa-miR-610, hsa-miR-7109-5p, hsa-miR-4263, hsa-miR-4715-3p, hsa-miR-619-3p, hsa-miR-3622b-5p, hsa-miR-502-3p, hsa-miR-3185, hsa-miR-1227-3p, hsa-miR-6813-5p, hsa-miR-6862-3p, hsa-miR-637, hsa-miR-6821-3p, hsa-miR-23b-5p, hsa-miR-508-5p, hsa-miR-510-3p, hsa-miR-548au-5p, hsa-miR-6127, hsa-miR-888-3p,
hsa-miR-3170, hsa-miR-4693-3p, hsa-miR-32-3p, hsa-miR-4290, hsa-miR-149-3p, hsa-miR-548u, hsa-miR-4446-3p, hsa-miR-4640-5p, hsa-miR-187-5p, hsa-miR-217-5p, hsa-miR-509-3-5p, hsa-miR-548aa, hsa-miR-519d-5p, hsa-miR-4700-5p, hsa-miR-6746-5p, hsa-miR-4749-3p, hsa-miR-6889-5p, hsa-miR-92b-5p, hsa-miR-6886-3p, hsa-miR-4799-3p, hsa-miR-5590-3p, hsa-miR-6760-5p, hsa-miR-6837-5p, hsa-miR-3618, hsa-miR-144-5p,
hsa-miR-5008-5p, hsa-miR-670-5p, hsa-miR-548an, hsa-miR-8075, hsa-miR-450b-5p, hsa-miR-4296, hsa-miR-377-5p, hsa-miR-4253, hsa-miR-5694, hsa-miR-548ax, hsa-miR-4474-3p, hsa-miR-876-3p, hsa-miR-4722-5p, hsa-miR-320d, hsa-miR-6765-5p, hsa-miR-3178, hsa-miR-6737-5p, hsa-miR-5003-3p, hsa-miR-1224-5p, hsa-miR-550a-3p, hsa-miR-942-5p, hsa-miR-4725-3p, hsa-miR-6756-5p, hsa-miR-1247-3p, hsa-miR-130b-5p,
hsa-miR-99b-3p, hsa-miR-338-3p, hsa-miR-4662b, hsa-miR-3190-3p, hsa-miR-3681-3p, hsa-miR-6761-3p, hsa-miR-30a-5p, hsa-miR-6790-5p, hsa-miR-4781-5p, hsa-miR-519b-3p, hsa-miR-3689f, hsa-miR-545-5p, hsa-miR-4782-3p, hsa-miR-550b-2-5p, hsa-miR-1237-3p, hsa-miR-142-5p, hsa-miR-8079, hsa-miR-4703-5p, hsa-miR-3605-5p, hsa-miR-520c-5p, hsa-miR-2053, hsa-miR-5195-3p, hsa-miR-4731-5p, hsa-miR-548x-5p, hsa-miR-23a-5p,
hsa-miR-29b-1-5p, hsa-miR-585-3p, hsa-miR-3175, hsa-miR-514b-3p, hsa-miR-30a-3p, hsa-miR-602, hsa-miR-6836-3p, hsa-miR-425-3p, hsa-miR-6829-5p, hsa-miR-4743-3p, hsa-miR-33b-3p, hsa-miR-371b-5p, hsa-miR-500b-5p, hsa-miR-27a-3p, hsa-miR-4715-5p, hsa-miR-4435, hsa-miR-6765-3p, hsa-miR-140-3p, hsa-miR-4504, hsa-miR-6805-5p, hsa-miR-31-3p, hsa-miR-455-3p, hsa-miR-4676-3p, hsa-miR-136-5p, hsa-miR-1228-3p,
hsa-miR-137-3p, hsa-miR-1279, hsa-miR-1537-5p, hsa-miR-1236-5p, hsa-miR-6500-5p, hsa-miR-6831-5p, hsa-miR-215-5p, hsa-miR-27a-5p, hsa-miR-4786-5p, hsa-miR-4451, hsa-miR-5187-3p, hsa-miR-6732-3p, hsa-miR-4739, hsa-miR-412-3p, hsa-miR-548d-5p, hsa-miR-1263, hsa-miR-18b-5p, hsa-miR-6827-5p, hsa-miR-26b-5p, hsa-miR-5584-5p, hsa-miR-4753-5p, hsa-miR-6758-5p, hsa-miR-146a-5p, hsa-miR-520c-3p, hsa-miR-769-3p,
hsa-miR-1292-5p, hsa-miR-6873-5p, hsa-miR-378i, hsa-miR-4749-5p, hsa-miR-3667-5p, hsa-miR-346, hsa-miR-3135b, hsa-miR-7853-5p, hsa-miR-548a-3p, hsa-miR-2116-3p, hsa-miR-138-5p, hsa-miR-654-5p, hsa-miR-149-5p, hsa-miR-499a-3p, hsa-miR-141-3p, hsa-miR-449b-3p, hsa-miR-5584-3p, hsa-miR-3153, hsa-miR-562, hsa-miR-8077, hsa-miR-454-5p, hsa-miR-3154, hsa-miR-6754-5p, hsa-miR-492, hsa-miR-1249-5p,
hsa-miR-3130-5p, hsa-miR-3916, hsa-miR-7159-5p, hsa-miR-7845-5p, hsa-miR-3659, hsa-miR-638, hsa-miR-4675, hsa-miR-124-3p, hsa-miR-4768-3p, hsa-miR-6879-5p, hsa-miR-29c-5p, hsa-miR-330-3p, hsa-miR-4726-5p, hsa-miR-4681, hsa-miR-323b-3p, hsa-miR-939-5p, hsa-miR-7158-5p, hsa-miR-6755-5p, hsa-miR-6778-3p, hsa-miR-6882-3p, hsa-miR-4480, hsa-miR-3688-3p, hsa-miR-374a-5p, hsa-miR-501-5p, hsa-miR-4284,
hsa-miR-302a-5p, hsa-miR-6745, hsa-miR-6857-5p, hsa-miR-183-3p, hsa-miR-6819-3p, hsa-miR-4483, hsa-miR-6776-5p, hsa-miR-548s, hsa-miR-92b-3p, hsa-miR-629-3p, hsa-miR-5093, hsa-miR-219a-5p, hsa-miR-6749-3p, hsa-miR-548as-3p, hsa-miR-6763-5p, hsa-miR-3689b-3p, hsa-miR-190a-3p, hsa-miR-148a-5p, hsa-miR-6751-3p, hsa-miR-139-3p, hsa-miR-1264, hsa-miR-2392, hsa-miR-4662a-5p, hsa-miR-6133, hsa-miR-4795-5p,
hsa-miR-4291, hsa-miR-1322, hsa-miR-3074-5p, hsa-miR-6835-3p, hsa-miR-181c-5p, hsa-miR-5006-3p, hsa-miR-4781-3p, hsa-miR-3160-5p, hsa-miR-6864-3p, hsa-miR-5008-3p, hsa-miR-4699-3p, hsa-miR-548ab, hsa-miR-153-3p, hsa-miR-885-3p, hsa-miR-497-3p, hsa-miR-6512-3p, hsa-miR-3122, hsa-miR-4455, hsa-miR-7106-5p, hsa-miR-570-5p, hsa-miR-24-1-5p, hsa-miR-193a-5p, hsa-miR-4501, hsa-miR-6089, hsa-miR-33a-3p,
hsa-miR-4742-3p, hsa-miR-4497, hsa-miR-328-5p, hsa-miR-4711-3p, hsa-miR-181a-5p, hsa-miR-1243, hsa-miR-612, hsa-miR-4665-5p, hsa-miR-6771-5p, hsa-miR-298, hsa-miR-6722-3p, hsa-miR-654-3p, hsa-miR-6812-5p, hsa-miR-378h, hsa-miR-3180, hsa-miR-6072, hsa-miR-4295, hsa-miR-575, hsa-miR-607, hsa-miR-583, hsa-miR-3128, hsa-miR-1228-5p, hsa-miR-3662, hsa-miR-4323, hsa-miR-597-5p,
hsa-miR-6861-5p, hsa-miR-1910-3p, hsa-miR-7974, hsa-miR-589-5p, hsa-miR-4292, hsa-miR-548ai, hsa-miR-9-5p, hsa-miR-6741-3p, hsa-miR-6866-3p, hsa-miR-3972, hsa-miR-4799-5p, hsa-miR-18a-5p, hsa-miR-135b-5p, hsa-miR-199a-3p, hsa-miR-1825, hsa-miR-548aj-5p, hsa-miR-150-5p, hsa-miR-3679-3p, hsa-miR-378c, hsa-miR-6810-3p, hsa-miR-4769-5p, hsa-miR-3529-5p, hsa-miR-6743-5p, hsa-miR-504-3p, hsa-miR-4469,
hsa-miR-557, hsa-miR-1257, hsa-miR-4486, hsa-let-7b-5p, hsa-miR-146b-3p, hsa-miR-4643, hsa-miR-3143, hsa-miR-7154-3p, hsa-miR-4538, hsa-miR-516b-5p, hsa-miR-3682-5p, hsa-miR-4433b-3p, hsa-miR-4254, hsa-miR-4262, hsa-miR-6825-3p, hsa-miR-4524a-3p, hsa-miR-3180-3p, hsa-miR-762, hsa-miR-4660, hsa-miR-4325, hsa-miR-1185-5p, hsa-miR-659-5p, hsa-miR-6782-3p, hsa-miR-1206, hsa-miR-4492,
hsa-miR-185-5p, hsa-miR-31-5p, hsa-miR-6798-3p, hsa-miR-6129, hsa-miR-6802-5p, hsa-miR-4500, hsa-miR-6739-3p, hsa-miR-8078, hsa-miR-30b-3p, hsa-miR-128-2-5p, hsa-miR-7114-5p, hsa-miR-4756-3p, hsa-miR-3156-5p, hsa-miR-3657, hsa-miR-548az-3p, hsa-miR-6501-3p, hsa-miR-4644, hsa-miR-335-3p, hsa-miR-6888-5p, hsa-miR-8070, hsa-miR-519d-3p, hsa-miR-210-5p, hsa-miR-3164, hsa-miR-302b-3p, hsa-miR-4659a-3p,
hsa-miR-452-5p, hsa-miR-1914-3p, hsa-miR-520d-5p, hsa-miR-8060, hsa-miR-1306-5p, hsa-miR-622, hsa-miR-101-3p, hsa-miR-1972, hsa-miR-874-3p, hsa-miR-375-3p, hsa-miR-4685-5p, hsa-miR-450a-1-3p, hsa-miR-28-5p, hsa-miR-133a-5p, hsa-miR-520g-3p, hsa-miR-4762-5p, hsa-miR-631, hsa-miR-873-3p, hsa-miR-132-3p, hsa-miR-548av-5p, hsa-miR-520e-3p, hsa-miR-1255b-2-3p, hsa-miR-211-3p, hsa-miR-3192-5p, hsa-miR-6766-5p,
hsa-miR-3943, hsa-miR-4709-3p, hsa-miR-3184-5p, hsa-miR-4761-5p, hsa-miR-6506-5p, hsa-miR-4659a-5p, hsa-miR-4804-3p, hsa-miR-1273h-3p, hsa-miR-323a-3p, hsa-miR-6843-3p, hsa-miR-6515-3p, hsa-miR-6732-5p, hsa-miR-376b-3p, hsa-miR-6789-3p, hsa-miR-4289, hsa-miR-3611, hsa-miR-6869-5p, hsa-miR-588, hsa-miR-4639-3p, hsa-miR-4651, hsa-miR-195-5p, hsa-miR-4775, hsa-miR-6814-5p, hsa-miR-4264, hsa-miR-199b-5p,
hsa-miR-196b-3p, hsa-miR-4502, hsa-miR-214-5p, hsa-miR-4728-3p, hsa-miR-384, hsa-miR-6750-5p, hsa-miR-4283, hsa-miR-4732-5p, hsa-miR-3161, hsa-miR-3138, hsa-miR-487b-3p, hsa-miR-3652, hsa-miR-6891-3p, hsa-miR-6715b-3p, hsa-miR-584-3p, hsa-miR-340-5p, hsa-miR-6720-5p, hsa-miR-4658, hsa-miR-8071, hsa-miR-6803-3p, hsa-miR-7160-5p, hsa-miR-3183, hsa-miR-4733-3p, hsa-miR-4759, hsa-miR-623,
hsa-miR-520g-5p, hsa-miR-3913-5p, hsa-miR-513c-3p, hsa-miR-4490, hsa-miR-1911-3p, hsa-miR-7976, hsa-miR-192-5p, hsa-miR-548ar-3p, hsa-miR-6799-5p, hsa-miR-92a-2-5p, hsa-miR-4779, hsa-miR-30b-5p, hsa-miR-6870-5p, hsa-miR-4713-5p, hsa-miR-17-5p, hsa-miR-6834-5p, hsa-miR-190b-5p, hsa-miR-6791-3p, hsa-miR-3934-5p, hsa-miR-7973, hsa-miR-582-5p, hsa-miR-6885-3p, hsa-miR-186-5p, hsa-miR-4269, hsa-miR-3179,
hsa-miR-874-5p, hsa-miR-6875-3p, hsa-miR-7162-3p, hsa-miR-4731-3p, hsa-miR-7851-3p, hsa-miR-450a-2-3p, hsa-miR-4632-5p, hsa-miR-3126-5p, hsa-miR-507, hsa-miR-664a-5p, hsa-miR-5582-5p, hsa-miR-490-5p, hsa-miR-541-5p, hsa-miR-5701, hsa-miR-511-5p, hsa-miR-655-5p, hsa-miR-4445-5p, hsa-miR-302c-5p, hsa-miR-6762-3p, hsa-miR-548aw, hsa-miR-592, hsa-miR-2355-5p, hsa-miR-7113-3p, hsa-miR-6801-5p, hsa-miR-6874-5p,
hsa-miR-1470, hsa-miR-675-5p, hsa-miR-23a-3p, hsa-miR-145-5p, hsa-miR-4474-5p, hsa-miR-6884-5p, hsa-miR-6797-5p, hsa-miR-7113-5p, hsa-miR-6124, hsa-miR-548ac, hsa-miR-211-5p, hsa-miR-181b-3p, hsa-miR-6890-5p, hsa-miR-380-3p, hsa-miR-3927-3p, hsa-miR-124-5p, hsa-miR-5703, hsa-miR-4528, hsa-miR-545-3p, hsa-miR-6742-3p, hsa-miR-4655-5p, hsa-miR-34a-3p, hsa-miR-30d-3p, hsa-miR-4764-5p, hsa-miR-6880-5p,
hsa-miR-370-5p, hsa-miR-10b-5p, hsa-miR-621, hsa-miR-3663-5p, hsa-miR-19b-3p, hsa-miR-6790-3p, hsa-miR-5582-3p, hsa-miR-3157-5p, hsa-miR-3689a-5p, hsa-miR-202-3p, hsa-miR-519c-5p, hsa-miR-548d-3p, hsa-miR-5003-5p, hsa-miR-518c-5p, hsa-miR-33a-5p, hsa-miR-376a-5p, hsa-miR-6890-3p, hsa-miR-3140-3p, hsa-miR-6840-3p, hsa-miR-4252, hsa-miR-1252-5p, hsa-miR-574-3p, hsa-miR-589-3p, hsa-miR-519c-3p, hsa-miR-4698,
hsa-miR-1302, hsa-miR-1207-3p, hsa-miR-4649-3p, hsa-miR-563, hsa-miR-369-5p, hsa-miR-22-5p, hsa-miR-642a-3p, hsa-miR-6817-3p, hsa-miR-4712-3p, hsa-miR-7157-3p, hsa-miR-514a-3p, hsa-miR-642a-5p, hsa-miR-194-3p, hsa-miR-7-2-3p, hsa-miR-1538, hsa-miR-4680-5p, hsa-miR-4514, hsa-miR-517-5p, hsa-miR-595, hsa-miR-378a-5p, hsa-miR-5698, hsa-miR-4307, hsa-miR-2054, hsa-miR-6769b-5p, hsa-miR-664a-3p,
hsa-miR-4697-5p, hsa-miR-4421, hsa-miR-4427, hsa-miR-449c-5p, hsa-miR-1307-3p, hsa-miR-3174, hsa-miR-6088, hsa-miR-532-3p, hsa-miR-6755-3p, hsa-miR-488-5p, hsa-miR-106b-5p, hsa-miR-328-3p, hsa-miR-4311, hsa-miR-6507-3p, hsa-miR-4641, hsa-miR-302d-3p, hsa-miR-518d-5p, hsa-miR-32-5p, hsa-miR-4763-3p, hsa-miR-5589-3p, hsa-miR-4326, hsa-miR-548t-3p, hsa-miR-6809-3p, hsa-miR-6500-3p, hsa-miR-6884-3p,
hsa-miR-5787, hsa-miR-5585-3p, hsa-miR-362-3p, hsa-miR-4531, hsa-miR-6128, hsa-miR-3650, hsa-miR-3668, hsa-miR-6504-3p, hsa-miR-4735-3p, hsa-miR-25-3p, hsa-miR-450a-5p, hsa-miR-488-3p, hsa-miR-4750-3p, hsa-miR-378d, hsa-let-7a-3p, hsa-miR-3667-3p, hsa-miR-6758-3p, hsa-miR-3907, hsa-miR-8069, hsa-miR-1185-2-3p, hsa-miR-6872-3p, hsa-miR-3606-5p, hsa-miR-548ar-5p, hsa-miR-1185-1-3p, hsa-miR-4803,
hsa-miR-6796-5p, hsa-miR-376c-3p, hsa-miR-548v, hsa-miR-6835-5p, hsa-miR-411-3p, hsa-miR-206, hsa-miR-652-5p, hsa-miR-3150b-3p, hsa-miR-3202, hsa-miR-6881-5p, hsa-miR-3617-5p, hsa-miR-7854-3p, hsa-miR-221-3p, hsa-miR-581, hsa-miR-181b-5p, hsa-miR-143-3p, hsa-miR-6764-5p, hsa-miR-6838-5p, hsa-miR-4476, hsa-miR-196a-5p, hsa-miR-4282, hsa-miR-320b, hsa-miR-6808-5p, hsa-miR-4273, hsa-miR-1193,
hsa-miR-4420, hsa-miR-4465, hsa-miR-6738-5p, hsa-miR-4299, hsa-miR-4755-5p, hsa-miR-19b-2-5p, hsa-miR-6802-3p, hsa-miR-6848-3p, hsa-miR-223-5p, hsa-miR-4477b, hsa-miR-219b-3p, hsa-miR-4533, hsa-miR-3155b, hsa-miR-155-5p, hsa-miR-4306, hsa-miR-760, hsa-miR-1324, hsa-miR-208a-5p, hsa-miR-4999-5p, hsa-miR-6779-5p, hsa-miR-4666a-3p, hsa-miR-6877-3p, hsa-miR-6516-3p, hsa-miR-5693, hsa-miR-6870-3p,
hsa-miR-8080, hsa-miR-4695-5p, hsa-miR-3163, hsa-miR-6734-3p, hsa-miR-4667-3p, hsa-miR-590-5p, hsa-miR-1236-3p, hsa-miR-548ad-5p, hsa-miR-6716-3p, hsa-miR-6795-3p, hsa-miR-655-3p, hsa-miR-3677-5p, hsa-miR-18b-3p, hsa-miR-6824-5p, hsa-miR-125b-2-3p, hsa-miR-6769b-3p, hsa-miR-6778-5p, hsa-miR-7157-5p, hsa-miR-4637, hsa-miR-203a-3p, hsa-miR-320c, hsa-miR-6876-5p, hsa-miR-188-5p, hsa-miR-16-1-3p, hsa-miR-4303,
hsa-let-7f-2-3p, hsa-miR-1277-5p, hsa-miR-6747-3p, hsa-miR-548e-5p, hsa-miR-889-3p, hsa-miR-185-3p, hsa-miR-26a-1-3p, hsa-miR-6760-3p, hsa-miR-6787-5p, hsa-miR-3622a-3p, hsa-miR-154-3p, hsa-miR-4723-3p, hsa-miR-6832-5p, hsa-miR-548a-5p, hsa-miR-520d-3p, hsa-miR-1253, hsa-miR-7159-3p, hsa-miR-126-3p, hsa-miR-144-3p, hsa-miR-1827, hsa-miR-3649, hsa-miR-487a-3p, hsa-miR-29c-3p, hsa-miR-6841-5p, hsa-miR-367-3p,
hsa-miR-4632-3p, hsa-miR-4525, hsa-miR-620, hsa-miR-451b, hsa-miR-7855-5p, hsa-miR-6501-5p, hsa-miR-4690-3p, hsa-miR-8085, hsa-miR-210-3p, hsa-miR-548o-3p, hsa-miR-4508, hsa-miR-29b-3p, hsa-miR-4776-3p, hsa-miR-6753-3p, hsa-miR-6826-5p, hsa-miR-182-5p, hsa-miR-3688-5p, hsa-miR-151a-5p, hsa-miR-8068, hsa-miR-1260b, hsa-miR-500b-3p, hsa-miR-3714, hsa-miR-6511a-5p, hsa-miR-3926, hsa-miR-3064-3p,
hsa-miR-4527, hsa-miR-3937, hsa-miR-3942-3p, hsa-miR-572, hsa-miR-524-5p, hsa-miR-4704-3p, hsa-miR-5186, hsa-miR-526b-5p, hsa-miR-4682, hsa-miR-633, hsa-miR-222-5p, hsa-miR-4744, hsa-miR-6746-3p, hsa-miR-522-3p, hsa-miR-3120-5p, hsa-miR-1295b-5p, hsa-miR-4742-5p, hsa-miR-3692-5p, hsa-miR-8065, hsa-miR-181a-2-3p, hsa-miR-4256, hsa-miR-4722-3p, hsa-miR-7110-5p, hsa-miR-6788-5p, hsa-miR-2681-5p,
hsa-miR-6801-3p, hsa-miR-199a-5p, hsa-miR-657, hsa-miR-105-5p, hsa-miR-4257, hsa-miR-7-1-3p, hsa-miR-6846-5p, hsa-miR-548ap-5p, hsa-miR-561-3p, hsa-miR-548h-5p, hsa-miR-4732-3p, hsa-miR-579-3p, hsa-miR-325, hsa-miR-4656, hsa-miR-367-5p, hsa-miR-758-3p, hsa-miR-4521, hsa-miR-15a-5p, hsa-miR-568, hsa-miR-6165, hsa-miR-100-3p, hsa-miR-587, hsa-miR-337-3p, hsa-miR-7155-3p, hsa-miR-548aj-3p,
hsa-miR-519e-5p, hsa-miR-3678-3p, hsa-miR-5196-3p, hsa-miR-125a-5p, hsa-miR-5197-5p, hsa-miR-3665, hsa-miR-3666, hsa-miR-345-5p, hsa-miR-3123, hsa-miR-4789-3p, hsa-miR-3140-5p, hsa-miR-892c-3p, hsa-miR-3196, hsa-miR-642b-3p, hsa-miR-99b-5p, hsa-miR-4524a-5p, hsa-miR-765, hsa-miR-4738-3p, hsa-miR-4794, hsa-miR-7704, hsa-miR-6752-3p, hsa-miR-221-5p, hsa-miR-6877-5p, hsa-miR-6773-3p, hsa-miR-4425,
hsa-miR-3689d, hsa-miR-5591-5p, hsa-miR-6513-5p, hsa-miR-4716-3p, hsa-miR-6800-5p, hsa-miR-198, hsa-miR-3910, hsa-miR-548au-3p, hsa-miR-134-3p, hsa-miR-6771-3p, hsa-miR-135a-5p, hsa-miR-4686, hsa-miR-302d-5p, hsa-miR-4452, hsa-miR-5189-5p, hsa-miR-548q, hsa-miR-103b, hsa-miR-3973, hsa-miR-497-5p, hsa-miR-3606-3p, hsa-miR-4519, hsa-miR-8054, hsa-miR-1181, hsa-miR-3690, hsa-miR-4324

microRNA set: MicroRNAs in cancer
